Organism: Homo sapiens
Source: Harmonizome dataset Pathway Commons Protein-Protein Interactions
Set type: interacting protein
Association: protein-protein associations from low-throughput or high-throughput protein-protein interaction data
Measurement: association by data aggregation

Genes (31):
RALA, EXOC2, TRIM63, USP20, USP21, ELOB, KRR1, ZFR, ELOC, UBC, ARRB1, ELAVL1, SELENBP1, PRPF38B, ARRB2, DDX56, RALB, CCP110, DIO2, BECN1, IFIT5, USP28, VHL, ITGB3BP, ADRB2,
TRIM54, USP15, EIF6, NEURL4, ROBO1, UBA52

Set: USP33
ubiquitin specific peptidase 33. This gene encodes a deubiquinating enzyme important in a variety of processes, including Slit-dependent cell migration and beta-2 adrenergic receptor signaling. The protein is negatively regulated through ubiquitination by von Hippel-Lindau tumor protein (VHL). Alternative splicing results in multiple transcript variants and protein isoforms. [provided by RefSeq, Jun 2012] (NCBI Entrez Gene Database, 23032)
Link: http://www.ncbi.nlm.nih.gov/gene/23032
